Organism: Drosophila melanogaster
Source: FlyEnrichr library GO Molecular Function 2018
Set type: genes annotated to a Gene Ontology molecular function

Genes (22):
dac, Dref, Max, NC2alpha, NC2beta, nht, pnr, Taf1, Taf10, Taf10b, Taf11, Taf12, Taf13, Taf2, Taf4, Taf5, Taf6, Taf7, Taf9, Tbp, Trf, Trf2

Gene set: transcription factor activity, RNA polymerase II core promoter sequence-specific (GO:0000983)
